# MP_PEPTIC_ULCER

Organism: Mus musculus
Source: MSigDB 2026.2.Mm, Mammalian Phenotype Ontology

any lesion on the mucosal surface of the portion of the alimentary tract that is exposed to gastric acid, usually in the stomach or the duodenum

Members (6):
Cyld, Il6st, Kit, Kitl, Plg, Tgfb1

Exact source: MP:0003301
